# photoreceptor connecting cilium (GO:0032391)

Organism: Mus musculus
Source: miEAA, GO Annotations indirect mature

microRNAs (57):
mmu-miR-743b-3p, mmu-miR-669c-3p, mmu-miR-297c-5p, mmu-miR-466l-5p, mmu-miR-466d-5p, mmu-miR-466p-5p, mmu-miR-26a-5p, mmu-miR-504-5p, mmu-miR-547-3p, mmu-miR-466e-5p, mmu-miR-466n-3p, mmu-miR-297b-3p, mmu-miR-292a-5p, mmu-miR-3090-3p, mmu-miR-129-5p, mmu-miR-3059-5p, mmu-miR-466q, mmu-miR-290a-5p, mmu-miR-10b-5p, mmu-miR-467b-3p, mmu-miR-124-3p, mmu-miR-467d-3p, mmu-miR-467c-3p, mmu-miR-149-5p, mmu-miR-24-3p,
mmu-miR-466i-5p, mmu-miR-7217-5p, mmu-miR-3572-3p, mmu-miR-511-3p, mmu-miR-1955-5p, mmu-miR-340-5p, mmu-miR-297b-5p, mmu-miR-9-5p, mmu-miR-466k, mmu-miR-339-5p, mmu-miR-466a-5p, mmu-miR-17-5p, mmu-miR-1198-5p, mmu-miR-7013-3p, mmu-let-7b-5p, mmu-miR-30e-5p, mmu-miR-467g, mmu-miR-467e-3p, mmu-miR-568, mmu-miR-466f-3p, mmu-miR-466e-3p, mmu-miR-297c-3p, mmu-miR-467f, mmu-miR-223-3p, mmu-miR-466d-3p,
mmu-miR-10a-5p, mmu-miR-425-5p, mmu-miR-466a-3p, mmu-miR-297a-5p, mmu-miR-743a-3p, mmu-miR-181a-5p, mmu-miR-1187
